Gene set: MP_ABNORMAL_MOTILE_PRIMARY_CILIUM_MORPHOLOGY
Species: Mus musculus
Database: MSigDB 2026.2.Mm, Mammalian Phenotype Ontology
Description: any structural anomaly of the cilia of the embryo found on the cells of the embryonic node, which generate flow of extraembryonic fluid surrounding the node in a distinct twirling motion that directs fluid flow asymmetrically across the cellular surface to affect asymmetric body plan organization
Exact source: MP:0004131

Members (44):
- Tmem67 (transmembrane protein 67)
- Dynll1 (dynein light chain LC8-type 1)
- B9d1 (B9 protein domain 1)
- Invs (inversin)
- Dll1 (delta like canonical Notch ligand 1)
- Kif3b (kinesin family member 3B)
- Ift46 (intraflagellar transport 46)
- Ttbk2 (tau tubulin kinase 2)
- Wdr35 (WD repeat domain 35)
- Mks1 (MKS transition zone complex subunit 1)
- Ift172 (intraflagellar transport 172)
- Cep20 (centrosomal protein 20)
- Tctn2 (tectonic family member 2)
- Dync2li1 (dynein cytoplasmic 2 light intermediate chain 1)
- Ppp1r35 (protein phosphatase 1, regulatory subunit 35)
- Intu (inturned planar cell polarity protein)
- Lztfl1 (leucine zipper transcription factor-like 1)
- Cimap3 (ciliary microtubule associated protein 3)
- Dnah11 (dynein, axonemal, heavy chain 11)
- Tbx6 (T-box 6)
- Ift57 (intraflagellar transport 57)
- Tctn1 (tectonic family member 1)
- Ift56 (intraflagellar transport 56)
- C2cd3 (C2 calcium-dependent domain containing 3)
- Foxj1 (forkhead box J1)
- Bicc1 (BicC family RNA binding protein 1)
- Kif3a (kinesin family member 3A)
- Cc2d2a (coiled-coil and C2 domain containing 2A)
- Dync2h1 (dynein cytoplasmic 2 heavy chain 1)
- Pibf1 (progesterone immunomodulatory binding factor 1)
- Zic3 (zinc finger protein of the cerebellum 3)
- Rfx3 (regulatory factor X, 3 (influences HLA class II expression))
- Dnaaf2 (dynein, axonemal assembly factor 2)
- Cluap1
- Ccdc40 (coiled-coil domain containing 40)
- Clxn (calaxin)
- Traf3ip1
- Ift122 (intraflagellar transport 122)
- Mbd4 (methyl-CpG binding domain protein 4)
- Atmin (ATM interactor)
- Noto (notochord homeobox)
- 2700049A03Rik (RIKEN cDNA 2700049A03 gene)
- Cpap (centrosome assembly and centriole elongation protein)
- Ift88 (intraflagellar transport 88)
